Frequent falls
Homo sapiens, Enrichr library DisGeNET

Set type: genes associated with a disease
Resource: https://www.disgenet.org

Genes (24):
- ACTA1 (actin alpha 1, skeletal muscle)
- ALG14 (ALG14 UDP-N-acetylglucosaminyltransferase subunit)
- ASAH1 (N-acylsphingosine amidohydrolase 1)
- COL12A1 (collagen type XII alpha 1 chain)
- COL6A1 (collagen type VI alpha 1 chain)
- COL6A2 (collagen type VI alpha 2 chain)
- COL6A3 (collagen type VI alpha 3 chain)
- DAB1 (DAB adaptor protein 1)
- DYNC1H1 (dynein cytoplasmic 1 heavy chain 1)
- FA2H (fatty acid 2-hydroxylase)
- FHL1 (four and a half LIM domains 1)
- FIG4 (FIG4 phosphoinositide 5-phosphatase)
- FKRP (fukutin related protein)
- GLRA1 (glycine receptor alpha 1)
- GPHN (gephyrin)
- KIF1C (kinesin family member 1C)
- MRE11 (MRE11 double strand break repair nuclease)
- NEB (nebulin)
- NEFH (neurofilament heavy chain)
- PDE10A (phosphodiesterase 10A)
- PIK3R5 (phosphoinositide-3-kinase regulatory subunit 5)
- PYROXD1 (pyridine nucleotide-disulphide oxidoreductase domain 1)
- SCYL1 (SCY1 like pseudokinase 1)
- STIM1 (stromal interaction molecule 1)
